Organism: Homo sapiens
Source: Enrichr library Rummagene transcription factors
Set type: gene sets mined from supplementary tables of open-access papers
Resource: https://rummagene.com/

Genes (31):
- CD3E (CD3 epsilon subunit of T-cell receptor complex)
- CCL4 (C-C motif chemokine ligand 4)
- CCL11 (C-C motif chemokine ligand 11)
- CD14 (CD14 molecule)
- CD274 (CD274 molecule)
- CXCR5 (C-X-C motif chemokine receptor 5)
- BMP6 (bone morphogenetic protein 6)
- CFH (complement factor H)
- CCL3 (C-C motif chemokine ligand 3)
- CCL22 (C-C motif chemokine ligand 22)
- CD36 (CD36 molecule (CD36 blood group))
- CD46 (CD46 molecule)
- CCL3L1 (C-C motif chemokine ligand 3 like 1)
- CD19 (CD19 molecule)
- CCL4L1 (C-C motif chemokine ligand 4 like 1)
- CCL2 (C-C motif chemokine ligand 2)
- CCL8 (C-C motif chemokine ligand 8)
- CD68 (CD68 molecule)
- CCL13 (C-C motif chemokine ligand 13)
- CD4 (CD4 molecule)
- CAMTA1 (calmodulin binding transcription activator 1)
- CD163 (CD163 molecule)
- CD209 (CD209 molecule)
- CCR7 (C-C motif chemokine receptor 7)
- CCL3L3 (C-C motif chemokine ligand 3 like 3)
- CFB (complement factor B)
- CCL18 (C-C motif chemokine ligand 18)
- CCL4L2 (C-C motif chemokine ligand 4 like 2)
- ASAP1 (ArfGAP with SH3 domain, ankyrin repeat and PH domain 1)
- CD8A (CD8 subunit alpha)
- CCR6 (C-C motif chemokine receptor 6)

Set: PMC6884598-41598 2019 54213 MOESM1 ESM.docx-0-AIRE AIRE
Study: PMC6884598
